Organism: Sus scrofa
Source: Gene Ontology annotations
Aspect: biological process
Evidence codes: IEA electronic annotation

Genes annotated directly: involved in, IEA (4):
FREM1, NEUROG1, RAB23, TIFAB

Further genes annotated to more specific terms (1):
- TWIST1 (twist family bHLH transcription factor 1)

GO term: craniofacial suture morphogenesis
The process in which any suture between cranial and/or facial bones is generated and organized.
Identifier: GO:0097094
Parent terms: is a anatomical structure morphogenesis; part of bone morphogenesis; part of cranial skeletal system development
Child terms with annotated genes: cranial suture morphogenesis (1)
